Organism: Homo sapiens
Source: Enrichr library Rare Diseases GeneRIF Gene Lists
Set type: genes associated with a disease
Resource: https://www.ncbi.nlm.nih.gov/gene/about-generif

Genes (37):
- UGT1A6 (UDP glucuronosyltransferase family 1 member A6)
- GPT (glutamic--pyruvic transaminase)
- CYP3A5 (cytochrome P450 family 3 subfamily A member 5)
- CYP1A2 (cytochrome P450 family 1 subfamily A member 2)
- UGT1A (UDP glucuronosyltransferase family 1 member A complex locus)
- HLA-DRB1 (major histocompatibility complex, class II, DR beta 1)
- SPTB (spectrin beta, erythrocytic)
- HBB (hemoglobin subunit beta)
- VEGFA (vascular endothelial growth factor A)
- SLCO1B7 (solute carrier organic anion transporter family member 1B7 (putative))
- SLCO1B1 (solute carrier organic anion transporter family member 1B1)
- F7 (coagulation factor VII)
- GPI (glucose-6-phosphate isomerase)
- ABCB1 (ATP binding cassette subfamily B member 1)
- UGT1A7 (UDP glucuronosyltransferase family 1 member A7)
- UGT1A3 (UDP glucuronosyltransferase family 1 member A3)
- SLCO1A2 (solute carrier organic anion transporter family member 1A2)
- CACNA1C (calcium voltage-gated channel subunit alpha1 C)
- CYP3A4 (cytochrome P450 family 3 subfamily A member 4)
- UGT1A1 (UDP glucuronosyltransferase family 1 member A1)
- ABCC2 (ATP binding cassette subfamily C member 2)
- ABCG8 (ATP binding cassette subfamily G member 8)
- KDR (kinase insert domain receptor)
- HIF1A (hypoxia inducible factor 1 subunit alpha)
- CYP2C8 (cytochrome P450 family 2 subfamily C member 8)
- ANK1 (ankyrin 1)
- HMOX1 (heme oxygenase 1)
- BLVRA (biliverdin reductase A)
- SLCO1B3 (solute carrier organic anion transporter family member 1B3)
- G6PD (glucose-6-phosphate dehydrogenase)
- ABCA1 (ATP binding cassette subfamily A member 1)
- ABCB11 (ATP binding cassette subfamily B member 11)
- SPTAN1 (spectrin alpha, non-erythrocytic 1)
- HLA-DQA1 (major histocompatibility complex, class II, DQ alpha 1)
- NT5C3A (5'-nucleotidase, cytosolic IIIA)
- ABCG2 (ATP binding cassette subfamily G member 2 (JR blood group))
- CD40LG (CD40 ligand)

Set: Rotor syndrome
